mmu04512 ECM receptor interaction
Mus musculus, miEAA, miRWalk Pathways mature

microRNAs (27):
mmu-let-7b-5p, mmu-miR-124-3p, mmu-miR-136-5p, mmu-miR-149-5p, mmu-miR-15a-5p, mmu-miR-17-5p, mmu-miR-181a-5p, mmu-miR-19b-3p, mmu-miR-1a-3p, mmu-miR-223-3p, mmu-miR-24-3p, mmu-miR-26a-5p, mmu-miR-297a-5p, mmu-miR-29a-3p, mmu-miR-29b-3p, mmu-miR-29c-3p, mmu-miR-301b-3p, mmu-miR-30e-5p, mmu-miR-324-3p, mmu-miR-340-5p, mmu-miR-34b-5p, mmu-miR-362-5p, mmu-miR-425-5p, mmu-miR-541-5p, mmu-miR-758-3p,
mmu-miR-7b-5p, mmu-miR-9-5p
